Gene set: regulation of G protein-coupled receptor signaling pathway
Species: Homo sapiens
Database: Harmonizome dataset GO Biological Process Annotations 2023
Description: Any process that modulates the frequency, rate or extent of G-protein coupled receptor protein signaling pathway activity. (Gene Ontology, GO_0008277)
Link: http://amigo.geneontology.org/amigo/term/GO_0008277
Set type: biological process
Association: gene-biological process associations from curated gene annotations
Measurement: association by literature curation

Genes (71):
GNAT1, RGS2, RGS5, CXCL8, RGS16, KLK14, NMT1, MRAP2, GNG7, ZDHHC3, RGS3, GRK6, RGS11, GRK1, RGS12, CAMK2A, GNG4, EDN1, PDE6G, GRK7, SLC24A4, RGS6, GRK4, RASGRP4, USP20,
GUCY2D, RGS20, RAMP3, SYP, USP33, SLC39A14, PDE6H, TULP3, RPGRIP1L, PHB1, MGLL, RGS7, LRPAP1, NMT2, PPP1R9B, CALCR, KCTD12, GPER1, RGS9, KLK6, RIC8B, KCTD16, ADCYAP1, GIT1, KLK5,
KCTD8, GIT2, YWHAB, MGRN1, CRY1, RGS14, CCL5, GUCY2F, DYNLT1, PLEK, C3, ROCK1, PLCE1, FRMPD1, CAMKMT, GRK5, ZDHHC7, DGKQ, ROCK2, PLCB1, RGS4
